# YAP1 (DNA-binding transcription factor YAP1) (part 1 of 2)

Organism: Saccharomyces cerevisiae
Source: TFLink, small- and large-scale evidence

Targets (4929):
VPS17, DRE2, TRP4, AQY2, SPO14, OYE2, VPS62, NBP1, BUD8, CAM1, DRN1, SGF11, YRM1, NCS2, CBF2, NCB2, ATP12, DBF20, CCW12, STE5, ECM30, CYT2, MTD1, TOR2, STT3,
RPL21B, UBP11, SDS22, IML1, DBP2, VHT1, ARG8, CWC21, NSA1, PRP8, MRX1, LNP1, PDX3, PIF1, SPC25, SNF6, LIA1, SRP54, SND3, OST4, TDA4, RPN11, ADE1, PMI40, LEM3,
BNI4, SPT23, POM33, EFM6, MAC1, DML1, POS5, DPB3, MAL11, ACC1, NUT2, FUN14, BUD25, NPL6, MET31, PFY1, YAF9, CSM2, GIP3, SML1, QRI5, LYP1, MON1, PRM6, OST6,
MRX8, SET3, TRS85, PRE6, TEF1, EMP65, SGF29, HAS1, FIT3, VTA1, HHT1, MRPS18, ALG8, ARD1, SMC4, ORC4, MEF1, GCV3, BIO5, OPT1, BET2, BRE4, HSP12, CKB2, NAS2,
CBF5, NBA1, HRI1, NAM7, CEP3, ASP3-4, CAB2, EPL1, JLP2, YSA1, RNY1, RPA49, LPP1, TDA8, TY1A-BR, AIM10, CAP2, ATG19, PRX1, MLC2, MRP2, CFT1, MET6, IZH1, RTC4,
RPS9A, VAB2, OCA1, BEM1, AAD14, SRO9, SPP382, GRX8, VRP1, SGA1, SEN54, PDE2, TY1A-ML2, TFB4, TPK1, GRE3, IMD1, FIN1, TFC6, ILV5, SER1, SCT1, GIC1, YAP1802, SSK1,
PRP28, NOC3, SEO1, GDT1, COS7, PAL1, NSE1, YBT1, PET20, MRPL36, NOP4, TMN3, NNK1, SNC2, NUP159, CNL1, MEU1, IOC4, POP3, GIN4, MRP49, SKP1, ASP3-1, GRX1, PAU12,
AIM19, MRX3, DCS2, PKH3, RPC31, VTC4, MGA1, IRC8, CNE1, CDC14, RPL35B, IBA57, GOT1, PFK1, SPO7, SPC2, SOG2, ENV11, BUD23, TVP23, MET3, YIM1, ECM4, IES1, SEY1,
CDC73, FIR1, LYS12, CDA1, LAP3, CDC19, MSC1, PUN1, TIM23, CST6, ASH1, ERV29, CWP2, SLT2, PMA2, LCP5, PAC11, MRPL4, CTF3, MTC6, SEC62, CEG1, RPL41B, ICL1, PTA1,
GTB1, AXL1, MET22, PHD1, AGA1, LRO1, URB1, PGM1, CDC37, YHI9, ERD2, DSE1, UBP6, YHK8, PNO1, KEG1, NHX1, VID28, NCS6, SND1, SKS1, GGA1, RNT1, TY1B-JR1, MSN1,
DOS2, MBF1, YPT10, TUB4, ENA2, MON2, RPS0A, MOG1, AAD10, TSC11, IRE1, PRS4, DDI3, SSH1, INN1, GAS2, PDB1, OCA4, EPT1, PMT7, SNF12, SCD5, SAC1, TSA1, CSM4,
RME1, AI3, SNM1, HNM1, TY5A, YLF2, TAH1, BNA4, RGS2, LDS1, GLK1, MRPS12, MST1, YVC1, INO80, SRT1, RSM22, SSH4, DNF1, PHO5, SDH7, RPS28A, IRC10, CNN1, STB1,
CEX1, YPT52, GUS1, RPC34, HPM1, BLS1, TRM2, SIC1, RPB5, TOP3, NOP53, SEC27, SMP3, FUN12, PKH2, RKM3, SHE3, AKL1, ERG5, RPS9B, UBP14, UBP12, SKI6, PPH22, TVP18,
GWT1, SDC1, RSF1, PNT1, GCS1, SNL1, CNB1, ROM1, SNQ2, VAC17, PHO86, EFB1, MAK31, CDC11, RIM8, GCN5, STB2, RPL32, PAU24, QDR2, BI3, SPT4, RPN5, UGA4, TRM7,
ECM31, SOD1, SCC4, MDM20, SAP190, DAD4, GCY1, LEU5, PRE4, OCT1, EFG1, SRP1, CTT1, LCB2, HCS1, NGR1, TRM44, PUB1, PET494, ATP17, NUP2, ADA2, GAT2, ATP25, PMT6,
AYR1, DBP5, BEM3, KIN3, SPE1, DHR2, RPL37B, MDJ2, UBP8, TY3B-G, TY1A-PL, PEX19, LOA1, SLY41, CST26, RTN1, ECM38, MET18, APM2, GRS2, ACM1, DCG1, GDE1, PCL5, PHB2,
CRZ1, STE11, UBA4, IRC20, ZEO1, TRM13, URB2, RPS6B, COQ4, PDC1, GPM1, CLB3, UTP23, AFT2, SIN4, NTF2, HCH1, HES1, MVP1, SHO1, ABD1, YEF1, HOF1, SIP3, GAR1,
GAB1, IMP2', HHF1, CDC16, RPS25B, MRPL49, TY2A-F, MSM1, PUT2, ULP1, RPB7, IFA38, RPF1, SSE1, TRS20, AIM22, REE1, IES5, BUD13, HMG2, ARV1, MDM36, ACA1, FRS1, GIS4,
MTG1, KEX2, CHS3, BEM2, BUD19, RPI1, EHD3, ERG25, RBD2, LIF1, TPO2, ATG26, FIT2, HOM6, OCH1, TIM10, CSE4, JAC1, ATP16, YET2, UMP1, SSZ1, BUD3, VPS3, LAP2,
AAR2, PEX4, TIF3, HEM2, SPS19, LRP1, SNT1, SPO23, DAK2, LSM6, FSH2, RPL38, GAP1, TDA11, TCD2, CHS7, SSN3, COX2, CCH1, DPL1, INM2, BET5, RPP1, GIM4, SDH4,
RBA50, STB4, FKS3, TY1A-DR1, ASP3-2, BDF1, PPA2, TRM11, HLJ1, TAF6, ADH3, POG1, GSP1, BRX1, TPA1, KAR9, DAN1, GTO1, YRO2, AGE2, OXR1, STE24, SWC7, MET30, ARP9,
MAK21, BMT2, RPC82, OYE3, CDC7, SPC1, RSP5, FRE5, FCF1, RTS2, RSM28, INO2, YRF1-7, RPS1B, OSH7, HBN1, GAS3, RPL36B, LAC1, DIA1, VPS54, RBL2, TAO3, FMP45, ZRG17,
RCR2, SWD1, RPS28B, RGI1, CCT8, CTS1, SFK1, NOT3, GIM5, URA3, CRG1, APC9, RTG1, PHB1, SKN1, BMH1, WHI5, PGA3, SMB1, ODC1, SYM1, SUV3, APL5, MTR2, YTH1,
TY1A-PR2, MSR1, UTP5, UTR4, KRE1, RPS10A, ASR1, ATP1, MRX4, YPR1, RSM7, MHR1, UPS1, VPH1, ABZ2, ENT2, RPS4B, UTP13, AFG1, NEO1, PHR1, GMH1, DBP8, SAC3, MRPL35,
AZR1, ECO1, SOL2, ZWF1, RVS161, REI1, NDE1, SRN2, RRP36, ILS1, SWI1, MNL1, JID1, RRN3, SAP1, ACP1, NOP2, HEL2, ACH1, KIP3, PAB1, TY1B-GR2, ARR3, CAB5, MIH1,
PRP5, RNA15, DEP1, SLM3, HOM3, CIN4, VPS27, ECM2, FAR8, RHB1, GSF2, RPL43A, TRK2, MET12, ZRG8, PAI3, RPF2, SGT1, MRM1, SSA2, RPL15B, TCD1, RPB8, RNH70, PYC2,
PSP2, YRB2, MIR1, PML1, FIG4, NOG2, VMA21, RSM25, RGR1, YRF1-4, HSL7, ALB1, HXK2, YKE2, PBP1, ALY2, ECM29, ARR2, NCE102, COQ6, AVO2, TY1B-DR4, RPL33B, TED1, TDA3,
COQ11, UGA2, HEM12, MTR10, DIB1, FUR4, PEX32, HTD2, RTA1, RMA1, PCL9, MRPS8, SCEI, OMS1, RPS16B, MIC26, MRP21, BLM10, SLU7, TIF34, DBP7, YSP2, VRG4, MRS1, SAN1,
PDS5, AIM46, HIP1, PSR1, COG8, CHD1, GPD1, SUI2, NMA111, GEP4, ISU1, URA4, GEP3, CDC55, MVD1, CDC23, EAP1, AIF1, HAC1, PUS1, UBX2, ZRC1, RPP1A, CDC43, FRQ1,
YPS6, PEX6, FDC1, SAC6, REC107, APQ12, HIS4, CUE4, SEC7, IGO1, ATG32, FES1, MRF1, PXA2, KCS1, GEM1, CGR1, RLM1, EHT1, VTH2, RAD6, SPT21, DAL5, RIM21, VNX1,
ARE1, SNP1, TRX1, CCZ1, TAH18, PTK1, RSM24, UTP14, MTC1, KHA1, RPA43, RPS19B, PEA2, VMA13, GTO3, SIS1, ARP1, PHO12, GCD7, LEU1, RPS4A, LIP5, CAB4, SUL2, HRP1,
MRPS16, SDL1, RAD54, VBA3, NIF3, ALY1, LCL3, VID24, ASK1, CLN3, MSS51, PHM6, PAP1, MPC2, TSC10, EAR1, CCT7, BSD2, NPA3, UBC12, TIM18, BCH2, CBF1, DHH1, SCO2,
SEC53, PDH1, PEX31, YML6, THI11, DIE2, BUB3, TY2B-LR1, PMT4, BDH1, COG1, PFK2, VAM3, PIG2, RAT1, YFT2, CTR3, DNF3, PRM9, SAY1, FUS2, VPS5, PRE10, RPL14B, OGG1,
RPL17B, MCA1, AIM45, BOI1, TFC8, FIT1, RPL4B, DAL3, SGE1, PPQ1, SPT7, SNX3, URE2, TY1B-PR2, GTS1, SCW4, ERG27, TPS2, COX3, HBS1, EMC1, UBC7, ARO8, SPG5, SSD1,
PTP1, BMT5, IMA5, MTQ2, CYT1, ARG4, ABZ1, YET3, MHF1, NCP1, DSN1, AAT1, YTA6, RLP7, PKP2, GLC7, ORC5, AHA1, EAF6, UTP10, AMD2, IRC13, APJ1, RTC1, BRR6,
TRZ1, SWR1, PLM2, DYN2, RAD16, LYS21, FBP1, PAU4, COS9, IES4, PPG1, RPS2, BST1, MPC3, GCN3, MRPL23, RSN1, UTP6, TRM8, DUR3, PFS1, HUG1, MIG2, LAS21, RPS10B,
MRPL27, KIN4, ATG33, GTT3, RPT5, TDA9, NHP10, IME2, KTR6, SPC24, DAD3, FLX1, TRM112, RRP15, TEM1, TRM1, NAF1, HSP10, PSK2, CIR2, MRPL3, DSK2, DDP1, RPL18A, GIS3,
GSY2, TAF8, RCE1, CMD1, GUF1, NNT1, ATF2, MAD2, PRP39, FZF1, TY1B-LR1, TEF4, BOL2, TRX2, ERD1, DIP2, GET4, RRN5, AFG3, BAP2, ANP1, TY2B-DR3, BPT1, UGO1, MSS11,
RNR1, ORM2, DCC1, BER1, RET3, VAN1, ESF2, ALG5, TEL1, NAB3, STE20, HMS1, LRE1, GTT2, CCS1, RPC37, REC102, AFG2, RRP40, SPG1, THI4, SST2, ABP140, NHP6B, RPL22B,
MFT1, NRG1, CTF8, POL5, AEP1, GAT4, TAF9, ULS1, UBA2, ARG3, VPS69, SHR5, NUP116, TMS1, SEN1, MGE1, TY1A-OR, SNX41, RMT2, RGD1, HPR1, RRB1, AFI1, MIS1, SFP1,
RCK1, ARG80, FIG1, RPL24A, IOC2, EST2, TOA2, CTF13, FMP46, HTS1, YAP3, THI22, SPT14, HUB1, SLD3, IRR1, HMI1, DNA2, RMP1, ELG1, TDA6, AI1, KAP122, MRP20, YRF1-3,
BUD22, BAG7, CBP2, DAM1, CIT3, PBI2, CAB3, AVL9, TOS4, FAL1, SCD6, CDC50, MAM1, NOP1, PCT1, MTC2, BIM1, ATS1, TFC1, FUM1, AOS1, SRX1, ILV1, SUT2, ADE3,
SMF3, YCP4, AIM9, PDE1, UTP25, RPS7B, PAM17, SOR1, EMP46, VPS13, RSC2, RSA4, ATX2, PSH1, APM4, PAN2, TAE1, PSP1, STB5, GPI17, PDR3, VPS75, SAS5, PAU5, PAF1,
RPO26, KEL3, NUP170, MGM101, ERP2, CRD1, CSR2, PIH1, HMS2, FLR1, TPS3, MAS2, CAF130, KSS1, AST2, HSK3, PRP6, CHK1, ROG1, KIN28, SBH2, NSG1, TIF4631, RPS6A, COX20,
UGX2, MET13, PRY1, PRC1, TIF11, CTL1, RFM1, MSD1, MEI4, RTT103, MSH3, MRX10, BUL1, GIM3, RPS21A, SIP18, RPS24B, PHO3, NAT5, NFT1, MPE1, SEI1, PDX1, TRA1, LDS2,
IST3, ERV15, ADE6, ENB1, WHI3, YBP2, HKR1, NRM1, PTP3, ADE17, RPT6, LSM1, SMC2, RPL20A, PET127, PRE1, OSW7, LDB7, VID27, HSP32, ERP4, YOS1, MUP1, HEL1, TPK3,
NUP57, SUP45, AI5_BETA, BOP3, CUE1, GPD2, RPS17B, NDL1, GDB1, TY1B-DR3, ERJ5, YHP1, HIF1, POL12, RPC40, RPC53, CDC24, GPP2, ODC2, ALE1, DCS1, RIF1, NMD2, RPN10, GYP5,
TY1A-MR2, HIS5, NPR2, ATG13, FMP42, MXR1, ARP3, VPS55, THI7, RXT3, PRO2, PDI1, TPS1, NDC80, MSI1, PBY1, UME1, SRP72, PPR1, PCM1, RPB4, ACF4, STD1, PEX29, NOP8,
RPA12, BUD28, VMA6, TY1B-A, RVB2, TY2A-GR2, SRO77, PRS3, APL6, HXT15, TY1A-A, YLH47, HMRA2, MATALPHA1, HMF1, YIA6, RAD53, SSF2, BPL1, MLP2, PFA5, CYB2, MFA1, PRE2, FRM2,
CSF1, ATP23, SPB4, ILV2, RPL14A, HTZ1, ECT1, ACF2, LAS1, CGI121, NEW1, SSP2, TCP1, PUF6, BYE1, PHO85, PEX3, TAM41, HOS4, RPS5, NUM1, MPM1, MSY1, HOM2, SVL3,
GPI11, IDH1, SNT309, DCN1, SEC8, TFG1, VPS41, KKQ8, ATG23, SOL4, SMT3, RMD8, EBS1, TMA20, CWC22, RRN11, TIF5, NOC2, PEX5, SWP82, MTC7, AZF1, HEK2, ENT4, FYV6,
GTT1, DBP6, PBP2, DTR1, NTH1, MRS4, HMO1, FYV7, BAT1, TOD6, PEX28, BUD20, RSC8, MSF1, PAU6, BET4, OAF3, HGH1, TRS33, WHI2, TY1B-PR1, SPT10, ATG29, PHO89, ARC40,
KAR2, EXO5, TIM8, CNM67, VMA9, SAM50, RRI2, SCW10, WAR1, ROX1, UTR1, YIP4, ANR2, TAF10, YPS3, FCY21, NHP2, MUP3, NNF2, VIP1, CHA4, IRC7, NDC1, YKE4, DFG10,
CDC34, PMU1, DID2, TIM17, APT1, POL1, YAP1, MAF1, HXT17, VPS64, MSB3, NOP16, PHO80, RPL12A, CLB5, TRL1, UTP22, APD1, ASE1, IMG1, RAD33, UBP1, HOS2, MLH1, MIM1,
GND1, SED5, ESC1, SDH8, TOM6, MBR1, TLG1, XPT1, EOS1, CDC39, NUP85, TY1A-ER2, YPK3, RKM1, CMC2, IPI1, PPS1, DIF1, RPL11A, AIM32, MYO5, MED4, CCR4, MEC3, TY1B-ML1,
PRP18, STV1, UBC5, TAR1, HSP33, CWC24, GPM2, TYE7, HST4, SUA5, SGS1, YFH7, DTD1, PYC1, ATO2, SPC98, DON1, RTG2, FMP27, CPR4, SPH1, MCM3, KOG1, RRG1, LTV1,
TMA10, CCA1, RTT107, TY1A-NL1, JIP4, DOG1, SMX3, NAS6, VPS74, FUB1, SPO22, SPR1, DOT6, RPS11B, NOG1, ECM19, TPO5, TWF1, JEM1, DPH6, PEX25, MTR4, SSF1, FRS2, YPK2,
LYS14, TY2B-OR2, MKK2, TSR4, RPL37A, MMS21, CCT3, APS3, MRPS5, PRP38, ZRT1, RPL20B, SDT1, EGD1, SEC11, PFK26, BRR2, RET2, SFM1, AEP3, MRPS28, TY5B, HFI1, ATG9, NDE2,
DAL4, INM1, SRL4, RER2, SHY1, UPS3, PZF1, RPS7A, PHM8, SER3, PFD1, TYW3, CDC26, ZIP2, PIR3, STR2, TY1B-OL, ADH2, HOG1, AAD16, HTA2, PIM1, PTC3, RPB11, CWP1,
MSS1, GID7, MMT1, ECM5, LDB17, NIP100, ERV25, GEX2, SGD1, KRE9, ALA1, UTP11, SRO7, ORC3, MRH1, TY2A-LR1, SPO11, SRS2, PHO2, CIT1, RBS1, ATP11, RPN8, ARL1, BDP1,
YKT6, NUP157, CRT10, MRK1, TPT1, PSD2, KEL2, RRT2, SNZ3, MRP17, ECI1, FLO5, SOL3, MCM5, NMD5, PRO3, RBG2, RAD17, ARF2, SHM2, RKI1, MCH1, NMD3, YTP1, RHO3,
SPT2, VMA4, SLK19, PNC1, ARH1, TY1A-GR1, SRP68, BAT2, MLH2, HEM15, ORC2, SPO74, MSS2, HXT11, SAP30, SEC4, UBP5, SRL1, UBS1, CKB1, SKI8, ERG13, URA7, SIM1, BIO2,
LCB4, CIS3, MAL13, YCK2, DCW1, LCB3, PTC6, REX4, XKS1, FLO10, ADE16, BUR2, MRP13, UBC13, YAT2, RPS26B, COS3, DBP10, DRS2, MPS1, PEP1, ECM13, COS8, PUT1, RPL10,
ECM7, SNT2, GUA1, SRC1, NTG2, RIP1, RAV1, SAM3, RPP1B, HRK1, CYR1, SFI1, RPS16A, KTI11, FCY22, BAR1, RPL7A, MED7, MIC27, IMO32, TDA7, RFT1, RFC5, SLP1, SNU114,
TAF12, BOI2, IRA1, UTP20, KEI1, ROT2, CBS2, HSL1, EFR3, TRM12, YAT1, PFA4, PAU16, LSM12, MRPL20, ATP22, TOF1, EMI2, RIX7, SNC1, TAD3, RSC3, KGD4, SPB1, MCD4,
HRT1, RPL23B, VPS53, STE23, DUO1, POP1, TMA108, SCP1, FMP10, CUE2, GDI1, SDP1, RAD9, SAM4, YEN1, VHR2, SAS3, WSC2, PAU13, GAS4, CTA1, AIM17, YGP1, DAL7, PEX17,
MRT4, STM1, MYO2, VPS45, HST3, NGG1, IMA3, PUT3, PRR2, RGD2, RPL9A, SSS1, PIB1, ANT1, ERG28, SPE2, MAL33, MED11, FCF2, FPR1, PEX30, CLC1, SNO3, AFT1, YOP1,
AQY1, MOD5, GRE1, BFR1, PAU15, ATP2, GET2, HPT1, MIC10, TEC1, COX16, SUR7, SOR2, MRPL8, ESL1, THS1, RTK1, BNA6, RXT2, MAM3, MNN10, BDF2, RIM11, FIS1, LSC2,
GDS1, RAD28, TRX3, APC4, TVP15, MYO3, HXT6, VPS4, OSW2, SHB17, DAL81, NRK1, LAG2, MMS2, SNU71, ERP5, AQR1, INA17, SMC1, DNM1, SMF2, AAD15, PET8, TMA46, GCD1,
AVO1, PTK2, OTU2, RPS18B, RNR2, GPN3, STP22, NCA3, SIT1, SFT1, STB6, FCY2, OXP1, TCM62, VAS1, PHO4, ATP3, PHO81, TKL2, MDM35, CFD1, DIT2, NNF1, NPT1, ALD6,
MUB1, LOS1, SIS2, SEH1, MAM33, PSE1, RPB10, GAS1, URA8, CDC21, GFD2, VPS9, KAP114, SEC24, YJU2, COR1, UGP1, SET1, MEF2, PPM1, YPT11, ISA2, THP2, TIM44, HXT3,
RPL7B, LCB1, ULA1, RCR1, GPI13, TRM9, ATC1, ATG12, ASI2, YOS9, RAS1, TPD3, DAL2, BIO3, ATG31, MSN4, HSP78, VAC14, VMA8, HMLALPHA1, MET16, CBT1, TY1B-PL, KTR2, PBP4,
SAM1, MNN2, FBA1, SWC3, PSF1, MSH1, ATP5, OST1, ROX3, PAU14, IDP2, RDH54, LPD1, UBP16, YEH1, PHO8, IES3, IPI3, DIA3, HIR3, MTM1, ALO1, TFG2, PHO11, IFM1,
TIM21, PPZ2, CPR3, GPI12, APL1, TY1B-ER2, ASF2, PFK27, USV1, UPF3, TY2A-C, SEC18, BIT2, SEC28, CUS2, PTI1, CYS3, TPI1, RPL39, UFE1, PRE3, PDR17, FTH1, PTC5, MED1,
PCD1, CYB5, BRE5, RAD1, GGC1, BOR1, LAG1, SUN4, NUD1, RPS31, SKI3, MAK3, EMP70, VBA1, BNS1, ATG39, RPO21, SLX1, ARC35, CUE5, ISU2, RRT14, RRT1, DFM1, ZDS1,
HVG1, MIX23, YMC1, PCL10, AIM25, ARB1, FAR11, MCM4, DGK1, ERR1, RRP46, ASM4, GPI14, UPC2, HOR7, YEA6, ARG7, TDP1, DCR2, TNA1, AMN1, PMP3, RSE1, RSC30, SEC66,
MDM32, THI20, ICY1, TSR3, VMA5, MAK5, BTT1, MSH6, COQ10, SRM1, BCK2, CDC12, TMC1, PEX7, NUP60, HXT9, BGL2, CTR86, MDE1, ATG20, POP5, ECM10, ADE4, PLB3, UTP30,
LDB18, SYS1, AAH1, AHC1, BFR2, HSV2, HSM3, CDC15, COS6, TOF2, RIF2, GMC2, AGP1, CDS1, HIS1, SLX9, THI5, REV3, SNO1, TIM13, PRM5, ZRT2, MIP1, AIM26, EMC3,
PXL1, GRX6, BTS1, NYV1, FUR1, BOP2, RFC3, FTR1, RPA34, TSR1, RCL1, MPP10, HOS1, COA4, PLB1, SGF73, PEX15, LAS17, SWC4, ERP1, YEH2, STP2, SDC25, TRS23, CBC2,
BUD5, TY1A-H, SPT15, COS111, MSB1, PSD1, MCM7, RNH202, ICS2, RTC5, MSC2, APE2, DIG1, ETP1, HOP1, PIK1, RPL41A, OM14, HIM1, MF(ALPHA)1, JIP3, SLA2, ASN2, LST4, CTK3,
ERV14, SED1, NSA2, MOB2, BCP1, GLC3, RRP45, MUM2, BIO4, RPS27A, UTP21, RPN14, CDC45, BOL3, RPT4, UBP15, RKM4, TOM5, TYS1, SSO1, CCC2, RPN3, RPS30A, TY1B-JR2, KTI12,
SYT1, LST8, EDC1, GLE2, RGA2, ESF1, MIG1, RPC10, CAR2, SGN1, CKI1, TOA1, RIT1, SRB6, SQT1, HNT1, ZIM17, HDA3, GLC8, MAS1, HER1, NEM1, RTF1, RRP8, NUR1,
YRA2, SKI7, RPS25A, SIR3, SCS2, MSN5, ATG5, CEM1, DBF2, MET32, RRP4, ZAP1, VMA3, TRF5, RPL36A, FAP1, PPM2, DID4, ATP7, DNL4, SEC1, NKP1, UBP10, NMT1, GPI10,
PCS60, ECM15, INA22, RPL25, IES2, SIF2, PWP2, TPO3, ALG14, AFR1, AIM21, CPR8, LEA1, STE3, PNS1, CDC4, CRR1, HPF1, LAT1, NST1, TSC13, SPC72, TIP41, WSC3, UBX6,
NUP100, MRM2, AIR1, MRPL39, SWI5, AVT5, TY1A-JR1, PRP21, STE2, ROT1, CIN1, LSO1, SSC1, MATALPHA2, STE7, THI21, PRB1, YCK3, YGK3, RGC1, ERG4, HYM1, YDC1, SCP160, MCM21,
FAR1, PHM7, GEP5, SEC63, CAX4, SOD2, SGO1, APL3, SPS1, RTP1, TIF4632, MRS3, BOS1, NIT3, KRE5, RAD3, PRE5, MPC54, GUK1, DAN4, FAU1, RTS1, MRPL37, RPL29, UFD2,
RPA190, ISA1, PIP2, TY1A-LR2, PGD1, TPM1, NUP49, CBP6, YTA7, MCD1, FMP41, STF1, SMM1, BMT6, COB, RSM26, PAU23, VAM7, RRT6, CWH43, FRE1, MDH1, COX6, KSP1, PIR1,
RPL23A, FAA3, IZH3, UBI4, HMG1, PUS2, GUT1, GEP7, FAS2, TRE1, GPN2, RBG1, BUB1, TRM82, CMS1, MRPL32, TGL4, CDC13, PET191, HSE1, THI6, PET122, KRS1, PUP3, UTP4,
OTU1, YIP1, SUT1, SSA1, MET14, CET1, COX5B, PAU17, HXT1, PHA2, NOP10, RNA14, RGM1, MSH2, NPR1, POF1, FRT1, SAE3, TPO1, CHS2, RPL34A, SAS10, TSR2, ERP3, MRD1,
MRPL51, NOP13, MGS1, TY1A-OL, LSM7, SWI4, RFX1, DLD3, YPT35, RIM15, SEM1, BUL2, HYP2, SLD2, ARC15, CLP1, LCB5, LIP2, LSO2, TKL1, DFG5, TY2A-DR2, SNU23, SNF5, FAD1,
GPG1, RMR1, SNU13, ATG1, CPD1, MRPL25, CPS1, MNN11, FBP26, ROK1, SFH1, IMD3, GFA1, FLO11, CYK3, PMP1, COX9, SPN1, IOC3, GIP4, RPS29A, NTO1, DSE4, CAF4, ARN1,
HNT2, PKR1, PMT3, CSH1, IMP1, FSH3, RPN13, CTP1, BNI1, ALG7, PBA1, UGA1, HAP3, SDH3, CTF18, MRPS35, MDH2, RPS21B, RIO1, FSF1, RPL9B, SPA2, TRR2, HEM14, UBC6,
SRP14, KTR3, SDH5, YHB1, CSI1, DBR1, DJP1, YRF1-2, CRC1, POP8, AVT2, GTR2, SAL1, PDR5, POT1, THR1, RPL5, PUP2, CST9, GAL7, POM152, TFC4, UGA3, USB1, MEH1,
IQG1, SCS3, MCK1, DCP2, FYV8, CUP9, AXL2, FLC2, SWM2, PMS1, MSB2, APT2, SCM4, UFD4, FMP52, KAR4, MLF3, AIM11, DYN1, NOP12, PAN3, ZUO1, YAP5, SRB4, PTR2,
KDX1, ARP7, MST27, STP1, SPO19, TRS31, VID30, ICL2, HSC82, VFA1, FEN2, AUA1, DBP1, KTR5, MTC4, CDD1, RFC4, TRM10, COX10, LYS1, RAV2, SPE3, SOK2, TBS1, COA2,
CLA4, ATG14, DAL1, SSY5, NPR3, GDH2, LYS9, FMP48, RPL34B, PPT2, SNF7, COA1, SUA7, SPT5, SME1, CBP4, COF1, PRP22, HMLALPHA2, UBC8, LEE1, CHZ1, HOT13, TFB5, PAU11,
SSU1, TMA7, SSB2, LYS20, NOP9, DOC1, EFM4, DGR2, KRI1, CTS2, ILV3, PDR11, CNA1, PRI2, GRX3, TAD2, AI2, HAL9, RPL31A, NAB6, TY1A-MR1, RPR2, IML3, MSH5, GPI8,
HCM1, SHR3, UIP5, VPS35, GRX4, PTH2, NTG1, APC2, TVP38, PRP11, GCR1, AIM4, GIR2, CFT2, DPH5, MCH4, NAR1, TGS1, MET1, UBP7, DIS3, HIS6, PES4, ATG18, ALD4,
KXD1, UBX4, CDC10, RIC1, RPA135, ADH1, CYC3, VPS28, NOT5, TY2A-DR1, PCP1, BUG1, ECM16, AAD6, TY2B-DR2, AAC1, ISM1, AYT1, RRG9, SMD3, COS12, EMP47, TY1B-MR1, VPS36, NFU1
